MLL3/4 complex
Macaca mulatta, Gene Ontology annotations

A protein complex that can methylate lysine-4 of histone H3, and which contains either of the protein subunits MLL3 or MLL4 in mammals, or equivalent in other species.

Identifier: GO:0044666
Synonyms: Trr/COMPASS-like complex
Parent terms: is a histone methyltransferase complex
Aspect: cellular component
Evidence codes: IBA biological aspect of ancestor; IEA electronic annotation

Genes annotated directly (8):
- NCOA6 (nuclear receptor coactivator 6): part of, IBA; IEA
- KMT2D (lysine methyltransferase 2D): part of, IEA; IBA
- KDM6B (lysine demethylase 6B): part of, IBA
- KDM6A (lysine demethylase 6A): part of, IBA
- UTY (ubiquitously transcribed tetratricopeptide repeat containing, Y-linked): part of, IBA
- PAXIP1 (PAX interacting protein 1): part of, IBA; IEA
- PAGR1 (PAXIP1 associated glutamate rich protein 1): part of, IBA; IEA
- KMT2C (lysine methyltransferase 2C): part of, IEA; IBA

Genes annotated directly: part of, IEA (4):
- ASH2L (ASH2 like, histone lysine methyltransferase complex subunit)
- RBBP5 (RB binding protein 5, histone lysine methyltransferase complex subunit)
- WDR5 (WD repeat domain 5)
- DPY30 (dpy-30 histone methyltransferase complex regulatory subunit)
